CDK11B (Homo sapiens): relations recorded in MSigDB transcription factor motif sets

CDK11B has its expression controlled by ATP12A; CEBPG; FOXJ1; FOXO3; GABPA; GABPB2; POU3F2.